Organism: Homo sapiens
Source: GenCC gene-disease validity submissions

Genes (1):
- TTC12 (tetratricopeptide repeat domain 12): moderate (autosomal recessive, Ambry Genetics); definitive (autosomal recessive, ClinGen) PMID:31978331 PMID:36273201; strong (autosomal recessive, Labcorp Genetics (formerly Invitae)) PMID:31978331; strong (autosomal recessive, G2P) PMID:31978331; 1 more

Disease: ciliary dyskinesia, primary, 45
Identifier: MONDO:0032924
